Organism: Homo sapiens
Source: miEAA, NPInter mature

microRNAs (2):
- hsa-miR-22-3p
- hsa-miR-330-3p

microRNA set: RP11-84C10.4
